# Sorafenib TTD 00011025

Organism: Homo sapiens
Source: Enrichr library DSigDB
Set type: genes related to a drug: targets, kinase assay hits, perturbation signatures and literature links
Resource: http://tanlab.ucdenver.edu/DSigDB/DSigDBv1.0/

Genes (12):
- YES1 (YES proto-oncogene 1, Src family tyrosine kinase)
- PTPN6 (protein tyrosine phosphatase non-receptor type 6)
- MAP3K20 (mitogen-activated protein kinase kinase kinase 20)
- FLT1 (fms related receptor tyrosine kinase 1)
- RET (ret proto-oncogene)
- GMNN (geminin DNA replication inhibitor)
- EZH2 (enhancer of zeste 2 polycomb repressive complex 2 subunit)
- DDR2 (discoidin domain receptor tyrosine kinase 2)
- BRAF (B-Raf proto-oncogene, serine/threonine kinase)
- TDP1 (tyrosyl-DNA phosphodiesterase 1)
- STK16 (serine/threonine kinase 16)
- DDR1 (discoidin domain receptor tyrosine kinase 1)
